# orofacial cleft 1

Organism: Rattus norvegicus
Source: Rat Genome Database disease ontology annotations
Evidence codes: ISO sequence orthology

An orofacial cleft characterized by autosomal dominant inheritance that has material basis in variation in chromosome region 6p24.3.

Genes annotated directly (16):
- Adamtsl1 (ADAMTS-like 1): ISO from ClinVar PMID:25741868
- Cdh11 (cadherin 11): ISO from ClinVar PMID:25741868
- Fgf10 (fibroblast growth factor 10): ISO from ClinVar PMID:25741868
- Fgfr1 (Fibroblast growth factor receptor 1): ISO from ClinVar PMID:16757108
- Irf6 (interferon regulatory factor 6): ISO from ClinVar PMID:25741868
- Jag2 (jagged canonical Notch ligand 2): ISO from ClinVar PMID:25741868
- Kif7 (kinesin family member 7): ISO from ClinVar PMID:25741868
- Mafb (MAF bZIP transcription factor B): ISO from ClinVar PMID:25741868
- Mag (myelin-associated glycoprotein): ISO from ClinVar PMID:25741868
- Nectin2 (nectin cell adhesion molecule 2): ISO from CTD PMID:21637507
- Ntn1 (netrin 1): ISO from ClinVar PMID:25741868
- Pvr (PVR cell adhesion molecule): ISO from CTD PMID:21637507
- Runx2 (RUNX family transcription factor 2): ISO from ClinVar PMID:25741868
- Taf1b (TATA-box binding protein associated factor, RNA polymerase I subunit B): ISO from ClinVar PMID:25741868
- Ttn (titin): ISO from ClinVar PMID:18414213
- Zeb1 (zinc finger E-box binding homeobox 1): ISO from CTD PMID:39326548

Identifier: DOID:0080395
Synonyms: nonsyndromic cleft lip with or without cleft palate 1; OFC1
Parent terms: is a orofacial cleft; is a autosomal dominant disease
